# bone resorption

Organism: Mus musculus
Source: Gene Ontology annotations
Aspect: biological process
Evidence codes: IBA biological aspect of ancestor; IDA direct assay; IEA electronic annotation; IGI genetic interaction; IMP mutant phenotype; ISO sequence orthology; ISS sequence or structural similarity

The process in which specialized cells known as osteoclasts degrade the organic and inorganic portions of bone, and endocytose and transport the degradation products.

Genes annotated directly (33):
- Tpp1 (tripeptidyl peptidase I): involved in, IEA; ISO; ISS PMID:14609438
- Pth1r (parathyroid hormone 1 receptor): acts upstream of or within, IMP PMID:9832460 | involved in, IEA; ISO
- Gpr55 (G protein-coupled receptor 55): involved in, IEA; ISO
- Rab7 (RAB7, member RAS oncogene family): involved in, ISO
- Lrrk1 (leucine-rich repeat kinase 1): acts upstream of or within, IMP PMID:23526378
- Ctss (cathepsin S): involved in, ISO
- Ctnnb1 (catenin beta 1): acts upstream of or within, IGI with Hnf1a PMID:15866165; IMP PMID:15866165
- Snx10 (sorting nexin 10): acts upstream of or within, IMP (occurs in osteoclast) PMID:25811986
- Bbln (bublin coiled coil protein): acts upstream of or within, IMP PMID:32569872
- Src (src proto-oncogene, non-receptor tyrosine kinase): acts upstream of or within, IMP PMID:19448635 | involved in, IMP PMID:14739300
- Prkaca (protein kinase, cAMP dependent, catalytic, alpha): involved in, IEA; ISO
- Gusb (glucuronidase, beta): acts upstream of or within, IMP PMID:31974587
- Tnfsf11 (tumor necrosis factor (ligand) superfamily, member 11): acts upstream of or within, IDA PMID:12490655 | involved in, IEA; ISO
- Ihh (Indian hedgehog): acts upstream of or within, IDA PMID:10208865
- Traf6 (TNF receptor-associated factor 6): involved in, IMP PMID:10215628
- Acp5 (acid phosphatase 5, tartrate resistant): acts upstream of or within, IMP PMID:8898228 | involved in, IBA; IEA
- Ccdc154 (coiled-coil domain containing 154): acts upstream of or within, IMP PMID:20121924
- Enpp1 (ectonucleotide pyrophosphatase/phosphodiesterase 1): involved in, IMP (part of cellular response to sodium phosphate) PMID:28798354
- Ncdn (neurochondrin): acts upstream of or within, IDA PMID:10231559
- Hnf1a (HNF1 homeobox A): acts upstream of or within, IGI with Ctnnb1 PMID:15866165
- Tns3 (tensin 3): acts upstream of or within, IMP PMID:27505886
- Cbl (Cbl proto-oncogene): involved in, ISS
- Pth (parathyroid hormone): involved in, IEA; ISO
- Tcirg1 (T cell, immune regulator 1, ATPase, H+ transporting, lysosomal V0 protein A3): acts upstream of or within, IMP PMID:18768394; IMP PMID:21305608; IMP PMID:22087326; IMP PMID:23166162; 1 more | involved in, IMP PMID:21305608
- Ext1 (exostosin glycosyltransferase 1): acts upstream of or within, IMP PMID:29415886
- Adrb2 (adrenergic receptor, beta 2): acts upstream of or within, IMP PMID:15724149
- Rac2 (Rac family small GTPase 2): involved in, ISO; IEA
- Ctsk (cathepsin K): acts upstream of or within, IMP PMID:19834056 | involved in, ISO
- Nox4 (NADPH oxidase 4): acts upstream of or within, IMP PMID:11098048
- Rac1 (Rac family small GTPase 1): involved in, ISO
- Rab3d (RAB3D, member RAS oncogene family): involved in, IEA
- Il7 (interleukin 7): acts upstream of or within, IDA PMID:12490655
- Ptk2b (PTK2 protein tyrosine kinase 2 beta): involved in, IMP PMID:14739300

Identifier: GO:0045453
Parent terms: is a tissue homeostasis; part of bone remodeling
